GO term: L-asparagine catabolic process
Species: Rattus norvegicus
Database: Gene Ontology annotations
Description: The chemical reactions and pathways resulting in the breakdown of L-asparagine.
Identifier: GO:0006530
Synonyms: asparagine breakdown; asparagine catabolism; asparagine degradation
Parent terms: is a amino acid catabolic process; is a proteinogenic amino acid catabolic process
Aspect: biological process
Evidence codes: IBA biological aspect of ancestor; IDA direct assay

Genes annotated directly (1):
- Asrgl1 (asparaginase and isoaspartyl peptidase 1): acts upstream of or within, IDA PMID:12753071 | involved in, IDA PMID:12753071; IBA
